trans-Golgi network
Homo sapiens, Harmonizome dataset GO Cellular Component Annotations 2023

The network of interconnected tubular and cisternal structures located within the Golgi apparatus on the side distal to the endoplasmic reticulum, from which secretory vesicles emerge. The trans-Golgi network is important in the later stages of protein secretion where it is thought to play a key role in the sorting and targeting of secreted proteins to the correct destination. (Gene Ontology, GO_0005802)

Link: http://amigo.geneontology.org/amigo/term/GO:0005802
Set type: cellular component
Association: gene-cellular component associations from curated gene annotations
Measurement: association by literature curation

Genes (242):
AFTPH, AP1B1, AP1G1, AP1M1, AP1M2, AP1S1, AP1S2, AP1S3, AP4B1, AP4E1, AP4M1, AP4S1, APP, ARAP1, ARFGEF1, ARFGEF2, ARFIP1, ARFIP2, ARFRP1, ARL1, ARL5A, ARL5B, ARL5C, ATG9A, ATG9B,
ATP2C1, ATP2C2, ATP7A, ATP7B, ATP8A1, ATP8B1, ATP8B2, ATP8B3, ATP8B4, ATP9A, ATP9B, ATXN2, AZIN2, BACE1, BACE2, BAIAP3, BICD1, BIRC6, BOK, BPNT2, C17orf75, CA4, CABP7, CALN1, CBY1,
CCDC186, CCDC91, CD74, CDH1, CHAC1, CHID1, CHST2, CHST4, CIMAP3, CLASP2, CLBA1, CLIP3, CLN3, CLTA, CLTC, CLTCL1, CLVS1, CLVS2, CNST, COG1, COG2, COG3, COG4, COG5, COG6,
COG7, COG8, CORO7, DENND5A, DNAAF6, DOP1A, DOP1B, DPY30, ECPAS, EIPR1, ELAPOR1, FAM91A1, FURIN, FUT4, FUT7, FUT9, GBA1, GBF1, GCC2, GCNT1, GGA1, GGA2, GGA3, GNAO1, GOLGA1,
GOLGA4, GOLPH3, GOLPH3L, GOLT1A, GPER1, GPR108, GRN, GSAP, HLA-DPA1, HLA-DQA1, HLA-DQA2, HLA-DQB2, HLA-DRA, HLA-DRB1, HLA-DRB3, HLA-DRB4, HLA-DRB5, HOOK2, HTR7, IGF2R, INPP5K, KIF13A, KLHL20, LGR5, LGR6,
LLGL1, M6PR, MARCHF1, MARCHF4, MARCHF9, MICALL1, MLANA, MME, MMP24, MS4A4A, MS4A6A, MS4A6E, MYO18A, MYO1B, NBEA, NDST1, NSG1, NSG2, OCRL, OPTN, OSBP, PCSK2, PCSK4, PCSK5, PCSK7,
PHAF1, PHETA1, PHETA2, PHIP, PI4K2A, PI4K2B, PICK1, PIK3C2A, PLD4, PLEKHA3, PLEKHA8P1, PLEKHJ1, PLPP3, POSTN, PREPL, PRKD1, RAB10, RAB11A, RAB13, RAB21, RAB29, RAB30, RAB31, RAB32, RAB38,
RAB43, RAB6A, RAB7B, RAB8A, RAB9A, RABEPK, RAC1, RBFOX1, RELCH, RGP1, RGS20, RHOBTB3, RIC1, SCAMP1, SCAMP2, SCAMP3, SCAMP4, SCAMP5, SCOC, SLC10A7, SLC24A5, SLC2A4, SLC30A6, SLC39A9, SLC66A2,
SLC9A7, SLC9A8, SMPD4, SNX9, SORL1, ST3GAL1, STX10, STX16, STX6, STX8, SYS1, SYT11, TAS2R16, TBC1D23, TEPSIN, TGFBI, TGOLN2, TJAP1, TMEM165, TMEM230, TMEM79, TRAPPC6A, TRAPPC6B, TRAPPC9, USP6NL,
VAMP2, VAMP3, VAMP4, VAMP7, VPS51, VPS52, VPS53, VPS54, VTI1A, WIPI1, WLS, YIPF1, YIPF2, YIPF4, YIPF5, YIPF6, YIPF7
